GO term: transport along microtubule
Species: Bos taurus
Database: Gene Ontology annotations
Description: The movement of organelles or other particles from one location in the cell to another along microtubules, driven by motor activity.
Identifier: GO:0010970
Synonyms: establishment of localization by movement along microtubule; movement along microtubule
Parent terms: is a microtubule-based movement; is a cytoskeleton-dependent intracellular transport; is a microtubule-based transport
Child terms with annotated genes: axo-dendritic transport (42); intraciliary transport (34); organelle transport along microtubule (49); protein transport along microtubule (8)
Aspect: biological process
Evidence codes: IBA biological aspect of ancestor; IEA electronic annotation

Genes annotated directly (2):
- DYNC1I1 (dynein cytoplasmic 1 intermediate chain 1): involved in, IBA
- DYNC1I2 (dynein cytoplasmic 1 intermediate chain 2): involved in, IBA

Genes annotated directly: involved in, IEA (4):
- KIF1A (kinesin family member 1A)
- KIF1B (kinesin family member 1B)
- KIF3A (kinesin family member 3A)
- KIFBP (kinesin family binding protein)

Further genes annotated to more specific terms (100):
BLOC1S1, KIF16B, RHOT1, SUN2, AP3M2, IFT27, PCM1, IFT88, DTNBP1, VAMP7, BLOC1S2, CLIP3, DYNC2I2, RAB1A, RPGR, ACTR10, LCA5L, HSBP1, IFT56, IFT81, TRAK2, MAP1A, HIF1A, ACTR1B, DYNLT2B,
SPAG17, IFT70A, DYNC2LI1, TUBA1A, IFT122, HDAC6, BICDL1, IFT70B, AP3M1, DAW1, ARL8A, KIF2A, KIF3B, BICDL2, HSPB1, DCTN2, AP3B2, SSX2IP, FYCO1, SFPQ, SPAST, IFT46, RAB27B, IFT74, MGARP,
RHOT2, GRK2, BLOC1S3, IFT43, KIF5C, MREG, MAK, DYNC1H1, STAU2, TMEM201, SNAPIN, HAP1, TRIM46, BICD2, HTT, RAB21, IFT25, ARHGAP21, NEFL, AP3B1, WDR35, NDEL1, KIF1C, LCA5, AP3S1,
BICD1, TULP3, IFT54, DYNLL1, BORCS5, IFT57, WDR19, ARMCX3, DYNC2I1, AP3D1, NETO1, IFT140, KIFAP3, AP3S2, KIF5A, KIF5B, IFT52, ARL8B, G3N118, CLN3, TMEM108, DLG2, BLOC1S6, CEP131, SPG11
